Organism: Homo sapiens
Source: ChEA3, GTEx co-expression library
Content: the 300 genes whose expression follows the factor's most closely across GTEx samples

Co-expressed genes (300):
TMEM52, EGF, KIRREL2, PSEN2, CEL, LHFPL5, SPINK1, ERP27, RBPJL, CDRT15P3, CELA3A, CPB1, MPV17L, CTRB1, KLK1, PRSS3, PTF1A, PRSS1, PDIA2, NOMO1, SERPINI2, PDX1, CTRC, SYCN, CELA3B,
PLA2G1B, PNLIPRP1, CELA2A, ARL5C, RHOXF1P1, AQP12B, SCTR, CTRL, TMED11P, CPA2, CFTR, TCEA3, CLPS, CPA1, NR5A2, SLC43A1, CELP, HOMER2, LINC01829, CTRB2, AMY2B, CELA2B, TPST2, FBXW12, PABPC4,
INS, SEL1L, CUZD1, MNX1-AS2, PNLIP, CLDN10, GRB10, GP2, SLC4A4, TEAD4, ARPIN, FAM87A, SLC30A2, GCAT, AQP12A, SPSB4, IL22RA1, ZNF98, GUCA1C, GVQW3, REG1A, BNIP3, SLC38A5, CLPSL2, LINC00339,
TECPR1, SLC16A10, TMEM97, FAM174B, STK25, MNX1, CEACAM16, SLC39A5, AMY2A, KSR1, ERO1B, BACE1, GAMT, PSMD6, KCNK16, EPB41L4B, UBE2R2-AS1, BHLHA15, LCMT1, ERICH5, B3GALNT2, PLA2G12A, FKBP11, UBA5, GCG,
SLC30A8, PPP2R2D, RNF186, PRDX4, TBC1D30, GLP1R, OR6M1, VPS4A, FAM184B, LINC02532, UBE2D4, NAA16, MYF5, ARSL, DCDC2, DPY19L2P3, PRPH2, LINC01625, TMED6, AQP8, NUDT9, NPHS1, ANKRD39, CACNB1, CFTR-AS1,
PCMTD1, LINC02347, TDH, NRG4, REG1B, LINC01563, TRPV6, RPUSD4, SLC25A45, XTBD1, CACNA1S, ZNF33B, EIF3J, CHRNB1, TMEM51-AS1, PLPP5, LINC01372, GATM, CACNG6, EBAG9, FAM3B, LRRC47, RTN2, UMAD1, DUSP26,
PAX7, SRPRB, IFT20, GPHA2, RSAD1, ANKRD23, ANKRD62, KBTBD12, KIAA1549, TNNT3, THAP12, CIROZ, APPL1, TPRN, CLCC1, TATDN1, PGM1, IGFN1, ZNF774, ACVR2B-AS1, AMPD1, USO1, NEURL3, NEB, STAC3,
CATSPERB, REG3G, NLE1, TRHDE, MYADML2, TMOD4, BCAT1, CASQ1, OR6T1, MYOZ1, KLHL41, MYH2, EIF4EBP1, MYL11, PRSS16, MACO1, TNNC2, JSRP1, MSS51, AMY1B, CAP2, TAS2R41, PKHD1, FAM47E, OR10G4,
ASB16, MYOG, KCNJ11, DYM, NEURL1, AKAP7, LINC01607, YIPF7, SLC1A4, TRIM45, TC2N, P2RX6, GRSF1, PRECSIT, BIN1, TNNI2, NABP2, COMTD1, SMTNL1, TBCE, RYR1, GALNT11, TMEM38A, XPNPEP1, ZSCAN2,
MACROD1, CA3, ONECUT1, OR8D4, CASTOR3P, SHISAL2B, ENKD1, DVL1, KCMF1, ATP1B4, ZNF710, PYCR1, SRM, SLC8A3, DUSP29, MYL1, SMIM20, IMPA2, FUT1, TEX11, TRIM72, PKIA, TIMCC, MYBPC2, VPS51,
IGBP1, PYGM, MRPL23-AS1, ADSL, NPRL2, TGFB2-AS1, MYBPC1, LRRC30, PGPEP1L, C2CD4B, SRPK3, MAPK12, TADA2B, ANXA4, C10orf71, GPR119, CAVIN4, SATB1, RWDD2B, CACNG1, LMOD3, BEST3, DNAJB9, MYBPH, SHC2,
SLN, UBL4A, LINC01942, SIX4, KCNQ5, MNX1-AS1, RAPSN, SFXN4, DCAF11, AP3S2, G6PC2, PLEKHH3, NT5C1A, SMDT1, COQ8A, SOX9-AS1, LBX1, VASH1-AS1, RWDD2A, PRKAB2, CDNF, MAMSTR, GPR150, SLC16A12, APOBEC2

Transcription factor: ASCL5 (achaete-scute family bHLH transcription factor 5)
